Organism: Homo sapiens
Source: Harmonizome dataset PFOCR Pathway Figure Associations 2024
Set type: pathway
Association: protein-pathway associations extracted from figures in published literature
Measurement: association by literature curation

Genes (8):
- IL13RA1 (interleukin 13 receptor subunit alpha 1)
- IL13RA2 (interleukin 13 receptor subunit alpha 2)
- IL4R (interleukin 4 receptor)
- SMAD2 (SMAD family member 2)
- SMAD3 (SMAD family member 3)
- SMAD4 (SMAD family member 4)
- SMAD7 (SMAD family member 7)
- TGFBR2 (transforming growth factor beta receptor 2)

Gene set: PMC2796989__F1
Interleukin (IL)-13/transforming growth factor (TGF)B signalling pathways (Pathway Figure Optical Character Recognition, )
Study: PMC2796989
Link: https://pfocr.wikipathways.org/figures/PMC2796989__F1.html
